Organism: Homo sapiens
Source: Enrichr library Rare Diseases AutoRIF ARCHS4 Predictions
Set type: genes associated with a disease
Resource: https://amp.pharm.mssm.edu/geneshot/

Genes (200):
ACOD1, ADA2, ADCY7, ADGRE2, ADORA2A, AKNA, AMPD3, AOAH, APOBEC3G, APOL2, APOL6, ARHGAP25, ARHGAP30, ARHGAP45, ARID5A, B2M, BATF, BCL3, CCDC88C, CCL3, CCL3L1, CCL3L3, CCR1, CCR5, CCR7,
CCRL2, CD274, CD3D, CD3E, CD3G, CD4, CD40, CD48, CD5, CD53, CD6, CD80, CD84, CDC42SE1, CFLAR, CHST11, CLEC2D, CORO1A, CORO7, CSK, CYLD, CYTH1, CYTH4, CYTIP, DEF6,
DENND2D, DHX58, DOCK10, DOCK2, DOCK8, DOT1L, DUSP2, DUSP5, EHD1, EMILIN2, ETS1, FMNL1, GBP2, GBP4, GIMAP5, GPR132, GPR84, GPSM3, GRAMD1A, HCK, HCLS1, HELZ2, HLA-A, HLA-E, ICAM1,
IFI35, IGFLR1, IKZF1, IKZF3, IL10RA, IL15RA, IL16, IL1RN, IL21R, IL27, IL2RA, IL2RG, IL32, IL7R, IRF1, IRF5, IRF9, ISG20, ITGAL, ITGAX, ITK, JAK3, LAPTM5, LCK, LCP1,
LCP2, LILRB1, LILRB2, LILRB4, LITAF, LPXN, LSP1, LYN, MAN2B1, MAP4K1, MCOLN2, MMP19, MSC, MX2, MYO1G, MYO9B, N4BP1, NCF2, NCKAP1L, NFKB1, NFKB2, NFKBIE, NINJ1, NLRC5, OAS2,
OASL, P2RY10, P2RY8, PARP12, PARP14, PIK3CD, PIK3R5, PILRA, PIM2, PIM3, PPM1M, PRDM1, PRKCH, PSD4, PTPN6, PTPN7, PTPRC, RASAL3, RASSF5, RELB, RHOG, RHOH, RNF19B, RNF213, RPS6KA1,
RUNX3, SAMD9, SAMD9L, SAMSN1, SASH3, SBNO2, SELPLG, SEPTIN1, SH2D2A, SLA, SLAMF1, SLAMF7, SLC15A3, SLC2A6, SLC43A2, SOCS1, SOCS3, SOD2, SP110, SP140, SPN, SQOR, STAT5A, STK17B, STK4,
STX11, SYTL3, TAGAP, TAP1, THEMIS, TNF, TNFAIP2, TNFAIP3, TNFAIP8, TNFRSF14, TNFRSF1B, TNFRSF4, TNIP1, TNIP3, TRAC, TRAF1, TRAF3IP3, TRBC1, TRBC2, TRIM22, VAV1, WIPF1, ZC3H12A, ZNF267, ZNFX1

Gene set: Oculomotor apraxia Cogan type
